GO term: lipid modification
Species: Canis lupus familiaris
Database: Gene Ontology annotations
Description: The covalent alteration of one or more fatty acids in a lipid, resulting in a change in the properties of the lipid.
Identifier: GO:0030258
Parent terms: is a lipid metabolic process
Child terms with annotated genes: lipid hydroxylation (2); lipid oxidation (61); lipid phosphorylation (4); phospholipid dephosphorylation (47)
Aspect: biological process
Evidence codes: IBA biological aspect of ancestor; IEA electronic annotation

Genes annotated directly (1):
- PORCN (porcupine O-acyltransferase): involved in, IEA

Genes annotated directly: involved in, IBA; IEA (5):
- LPCAT3 (lysophosphatidylcholine acyltransferase 3)
- MBOAT1 (membrane bound O-acyltransferase domain containing 1)
- MBOAT2 (membrane bound O-acyltransferase domain containing 2)
- MBOAT4 (membrane bound O-acyltransferase domain containing 4)
- MBOAT7 (membrane bound O-acyltransferase domain containing 7)

Further genes annotated to more specific terms (114):
ECI2, ALOX15, ACADVL, LOC119869278, BPNT1, HSD17B10, ACAD11, ALOX12, ABCD4, GCDH, PLPP6, FIG4, CPT1B, MTLN, IMPA2, SYNJ2, ABCD2, BDH2, PIP4P1, PLPPR1, ACAT1, CROT, EPHX2, ETFB, ACOX2,
MTM1, LOC487974, INPP5A, DGKA, MTMR10, SAMD1, SGPP1, HACL1, INPP1, CPT2, CYP2E1, PIP4P2, ACADS, MTMR4, ACOX3, MTMR9, CYP4V2, PLPPR2, INPP5K, MTMR12, ACOXL, PLPPR3, HAO1, SLC25A17, LOC609026,
PLPPR5, SYNJ1, ACOX1, ECHDC1, DECR1, ACADL, PLPP1, ABCD1, PTEN, CPT1C, INPP5E, MTMR1, ALOX12B, HAO2, PLPP2, INPP5F, SACM1L, INPP5D, PLPP3, HADH, ACAA1, MTMR3, CPT1A, ETFA, PLPP5,
ECHDC2, ACAA2, ETFDH, OCRL, A0A8I3NXQ5, PEX2, LOC481043, ALOXE3, ECHS1, ACADM, DGKG, ABCD3, SGPP2, ALOX5, MTMR6, PHYH, INPP5J, DGKQ, CYP4B1, HSD17B4, ECI1, HADHA, MTMR11, IMPA1, BPNT2,
MTMR2, DGKE, INPPL1, ALOX15B, CYP1A1, PLPPR4, MTMR7, INPP5B, EHHADH, HADHB, ADH4, LOC119871841, PLPP4, AUH
